Organism: Homo sapiens
Source: Enrichr library GWAS Catalog 2025
Set type: genes mapped to variants associated with a trait
Resource: https://www.ebi.ac.uk/gwas

Genes (38):
ADAM19, BACH2, CD247, CLEC16A, D2HGDH, EMSY, FADS2, GLB1, GLIS3, GSDMB, HLA-DQA1, HTR4, IL18R1, IL2, IL33, IL4R, IL7R, ITGB8, LPP, MARCO, MUC2, NDFIP1, NSMCE1, OTULINL, PTPRC,
RANGAP1, RERE, RORA, RPS26, RUNX1, SLC25A46, SLC7A10, SMAD3, STAT6, TBL1XR1, TSLP, TSPAN8, UBAC2

Gene list: MEDICATION USE (ADRENERGICS, INHALANTS)
